Organism: Homo sapiens
Source: DisGeNET, all sources
Class: Disease or Syndrome

Score below 0.1, mostly text-mined (113):
IL17A, IL1B, ZAP70, AHR, IL1A, IL1RN, IL10, STAT3, IL23A, HLA-DRB1, HSPD1, IL6, TLR4, TNF, TNFRSF4, TNFSF13B, TLR9, RBM45, GRK2, AGER, CXCR5, MS4A1, CD38, ENTPD1, CD40,
CD40LG, CDC25B, CCR6, CPB1, CPB2, CPN1, CRK, CRYGD, MAPK14, CYBB, DHODH, S1PR3, FCER1G, FGF2, FLT1, FLT3, GATA3, ARHGAP35, HLA-DOA, HMOX1, NR4A1, HOXC6, HSPA4, IFNG, IL2,
IL2RA, IL6ST, IL7, ISG20, ITGAM, LAIR1, LGALS9, SMAD3, SMAD7, NFKBIL1, GNE, P2RX7, PECAM1, PLD1, PPP1R1A, MAPK1, PTPN2, MOK, CCL25, SOAT1, SYK, TLR2, TNFAIP6, TNFRSF1B, VAV1,
VCAM1, VPREB1, AIMP2, RIPK1, TNFSF14, TNFRSF14, TNFSF18, IL32, MSC, KLF4, GRAP2, LRPPRC, AHSA1, CCR9, MALT1, RCAN3, PADI4, BAMBI, PART1, RNF19A, POLDIP2, IL37, SSU72, IL21R, FOXP3,
HSPA14, TNFRSF12A, UBASH3A, KRT20, SEMA6A, IL21, NOD2, IL23R, IDO2, NPNT, MIR155, MIR451A, LINC02605

Disease: Autoimmune arthritis
UMLS: C3160909
